# response to peptide

Organism: Homo sapiens
Source: Harmonizome dataset GO Biological Process Annotations 2015
Set type: biological process

Any process that results in a change in state or activity of a cell or an organism (in terms of movement, secretion, enzyme production, gene expression, etc.) as a result of a peptide stimulus. (Gene Ontology, GO_1901652)

Genes (281):
APOE GNG3 BDH1 MAPK14 SPARC GNG13 NFKB1 IRS1 BMP7 DENND4C HHEX LRP6 GHRHR TSC1 PKLR PIK3R1 LRP5 SORBS1 AREG RHOQ OTC STAR GCG GCGR ADCY6
LYN RAB13 QDPR SCAP LEP ACVR1C AVPR1B TRIM24 SLC27A1 JAG1 ADCY7 KLF5 ADCY3 IRF5 GSK3A WDTC1 AVPR2 GNG8 PFKFB1 GNG5 ADCY4 HADH NEFL TIMP4 INPP5K
CITED1 HDAC5 PRKAR1A RIPK2 HCRTR2 GNG12 GLP1R KLF15 SELENOS STK11 CPEB2 HCRTR1 UBE2B VGF NPPA ADCY2 RAB10 EDN1 UMODL1 QRFPR SLC2A4 HCK PPAT STC2 GNG11
TBC1D4 SSTR2 RETN CRY1 CACYBP PCK1 PPARA GNB4 MAX EIF2B1 EIF2B4 VAMP2 PLN PIK3R2 CPEB1 EIF2B5 CYC1 GNB2 RELA JUNB PRKCI HSD11B2 GHSR DAG1 ADM
GCK UCP3 PAX6 TEK INSR GNAI1 PRKACG CYP11A1 KAT2B INPPL1 STAT1 GJA1 TNFSF10 NPFFR1 GATM GPR22 USF1 PRKDC ASS1 IL6 PRKAR2B GAL CDKN1B SSTR4 AKT1
EIF2B2 MGARP AANAT TLR2 CDO1 AKT2 MAS1 CREB1 APRT BLK PRKAR2A SSTR5 SRC WNT1 SERPINA7 ENPP1 GPLD1 SLC9A1 STXBP3 KLF4 ADCY5 RAB8B PPARG SESN2 BRAF
CARD9 KLF3 MC4R COL1A1 FER CTNNB1 GNRHR TRIB3 APEX1 IRS2 CRHR2 PRKACB UCP2 RBP4 AGRP RPS6KB1 EREG YES1 TNFAIP3 PRKACA PCSK9 SLC25A33 CRHR1 IGFBP5 RAB12
ADCY9 GALP MYO5A GFPT1 F7 ADIPOQ TFF3 FOXO1 KLF1 NR4A3 AVPR1A ACSL6 TRIM16 PRKAR1B SSTR3 GCNT1 GPER1 CAV1 GPR173 TIMP1 ADCY8 INHBB GNG4 TH BTG2
XBP1 EIF2B3 NPFFR2 CCKAR SLC34A1 KLF2 OXT FABP3 OXTR TFF1 GOT1 PARP1 SREBF1 PLAT AQP2 INSIG2 NOTCH1 PDE3B EGR1 GLP2R APOBEC1 GGH RAB31 NFKBIA PLA2G1B
CXCL12 SRD5A2 IL10 FGR PDPK1 ADCY1 HDAC9 OGT C2CD5 PRLH GIP SIRT1 LPIN1 NGF GNB3 GNG2 CCN2 CCL2 YWHAG KLF11 NKX6-1 ARG1 BSG CAPN10 SORT1
LCK CCNA2 PTPRN HADHA GNG10 GNB1 FFAR4 RAB8A CSK EPM2AIP1 PDGFB GNG7 POR NLRP1 CRHBP PAK1 ARHGEF2 MDM2 KLF10 EGR2 ANXA1 SSTR1 JUND MTUS1 NOD2
CFTR FYN SESN3 APOC3 UPRT CPS1

Link: http://amigo.geneontology.org/amigo/term/GO:1901652
